Organism: Homo sapiens
Source: Harmonizome
curated annotations of genes with biological processes

negative regulation of beta-catenin-TCF complex assembly: DACT1
regulation of focal adhesion disassembly: ARF6, DUSP3, IQSEC1, MAP4K4, MAPRE2, PIK3R1
mucociliary clearance: NEK10, ODAD4
mitochondrial mRNA polyadenylation: PNPT1
  The enzymatic addition of a sequence of 40-60 adenylyl residues at the 3' end of a eukaryotic mitochondrial mRNA primary transcript. Mitochondria contain both stabilizing and destabilizing poly(A) tails. (Gene Ontology, GO_0097222)
galanin-activated signaling pathway: GALR2, GALR3
positive regulation of DNA catabolic process: BAX, IL6, ST20
  Any process that activates or increases the frequency, rate or extent of DNA catabolic process. (Gene Ontology, GO_1903626)
protein localization to microtubule plus-end: ABL1, GAS2L1, GAS2L2
negative regulation of lipid binding: PEX19
  Any process that stops, prevents or reduces the frequency, rate or extent of lipid binding. (Gene Ontology, GO_1900131)
regulation of platelet formation: PRKDC
pre-B cell allelic exclusion: ATM, RAG1, RAG2
  Expression of a single heavy chain allele during pre-B cell differentiation. (Gene Ontology, GO_0002331)
pseudopodium organization: RAB25
  A process that is carried out at the cellular level which results in the assembly, arrangement of constituent parts, or disassembly of a pseudopodium, a temporary protrusion or retractile process of a cell, associated with cellular movement. (Gene Ontology, GO_0031268)
U6 2'-O-snRNA methylation: LARP7
negative regulation of translational frameshifting: SHFL
mesangial cell-matrix adhesion: CCL21, CD34
  The binding of a mesangial cell to the extracellular matrix via adhesion molecules. A mesangial cell is a cell that encapsulates the capillaries and venules in the kidney. (Gene Ontology, GO_0035759)
glycolytic process through glucose-6-phosphate: ADPGK
tRNA import into mitochondrion: TOMM20, TOMM20L
glial cell projection elongation: ANO1, CSPG5, MDK
negative regulation of filopodium assembly: ARHGAP44, CAPZB, PRKCD, SRGAP2C
  Any process that stops, prevents, or reduces the frequency, rate or extent of the assembly of a filopodium, a thin, stiff protrusion extended by the leading edge of a motile cell such as a crawling fibroblast or amoeba, or an axonal growth cone. (Gene Ontology, GO_0051490)
recombinational interstrand cross-link repair: MCM8, MCM9
coenzyme A transmembrane transport: SLC25A16, SLC25A42
  The process in which coenzyme A is transported from one side of a membrane to the other by means of some agent such as a transporter or pore. Coenzyme A, 3'-phosphoadenosine-(5')diphospho(4')pantatheine, is an acyl carrier in many acylation and acyl-transfer reactions in which the intermediate is a thiol ester. (Gene Ontology, GO_0035349)
termination of mitochondrial transcription: MTERF1, MTERF2
  The process in which the synthesis of an RNA molecule using a mitochondrial DNA template is completed. (Gene Ontology, GO_0006393)
protein localization to microvillus: ANKS4B, USH1C
mammary gland specification: FGF10, FGFR2
  The regionalization process in which the mammary line is specified. The mammary line is a ridge of epidermal cells that will form the mammary placodes. (Gene Ontology, GO_0060594)
rRNA 2'-O-methylation: MRM1, MRM2, MRM3
  The addition of a methyl group to the 2'-oxygen atom of a nucleotide residue in an rRNA molecule during ribosome biogenesis. (Gene Ontology, GO_0000451)
mitochondrial tRNA pseudouridine synthesis: PUS1, RPUSD4
snRNA pseudouridine synthesis: DKC1, NHP2, NOP10
  The intramolecular conversion of uridine to pseudouridine in an snRNA molecule. (Gene Ontology, GO_0031120)
FAD transmembrane transport: SLC25A32
  The process in which flavin-adenine dinucleotide (FAD) is transported from one side of a membrane to the other by means of some agent such as a transporter or pore. FAD forms the coenzyme of the prosthetic group of various flavoprotein oxidoreductase enzymes, in which it functions as an electron acceptor by being reversibly converted to its reduced form. (Gene Ontology, GO_0035350)
ribonucleotide biosynthetic process: AK5, CMPK1, DHODH, RFK
  The chemical reactions and pathways resulting in the formation of a ribonucleotide, a compound consisting of ribonucleoside (a base linked to a ribose sugar) esterified with a phosphate group at either the 3' or 5'-hydroxyl group of the sugar. (Gene Ontology, GO_0009260)
negative regulation of ribonuclease activity: ABCE1, TMBIM6
  Any process that decreases the rate, frequency, or extent of ribonuclease activity, catalysis of the hydrolysis of phosphodiester bonds in chains of RNA. (Gene Ontology, GO_0060701)
lactate transmembrane transport: EMB, SLC16A1, SLC16A3, SLC16A7
  The directed movement of lactate across a membrane by means of some agent such as a transporter or pore. Lactate is 2-hydroxypropanoate, CH3-CHOH-COOH; L(+)-lactate is formed by anaerobic glycolysis in animal tissues, and DL-lactate is found in sour milk, molasses and certain fruit juices. (Gene Ontology, GO_0035873)

Collection: GO Biological Process Annotations 2023
